abnormal whole organism
Xenopus laevis, Xenbase phenotype annotations

Abnormality of whole organism.

Identifier: XPO:0100546
Synonyms: abnormality of whole organism

Genes whose perturbation gives this phenotype (3):
- zc4h2.S (zinc finger, C4H2 domain containing S homeolog): morpholino injection PMID:28814648
- tbx20.L (T-box 20 L homeolog): mRNA injection PMID:14550786
- zc4h2.L (zinc finger, C4H2 domain containing L homeolog): morpholino injection PMID:28814648
